Relations of Homo sapiens EPS8L1 in MSigDB transcription factor motif sets, through Pathway Commons

EPS8L1 has its expression controlled by SP1; TCF3; YY1; ZEB1.